Organism: Homo sapiens
Source: Enrichr library Rare Diseases AutoRIF ARCHS4 Predictions
Set type: genes associated with a disease
Resource: https://amp.pharm.mssm.edu/geneshot/

Genes (200):
RP5-1187M17.10, SBF1, CLSTN3, PPP1R9B, GNAO1, DLG4, CLCN7, DIRAS1, MCF2L, GNB1, HPCA, CALM3, CELSR2, CORO2B, CPSF1, CERS1, NCS1, NLGN2, AGAP3, PTPRS, FOXP4, SNN, PAQR6, DVL3, CHD5,
NCDN, CAMK2A, CPLX1, MEGF8, ATP1A3, RAB6B, TOM1L2, SLC25A23, KIFC2, CIC, PLXNB3, APP, KCNJ10, SYT11, SLC17A7, IGSF8, ITPK1, TAOK2, CAMTA2, DDR1, PSD, TPPP, SCAMP5, NACC2, LMTK3,
PDZD4, SYNGAP1, SGSM2, HIPK2, TNPO2, BRSK1, B4GALNT4, BTBD2, NGEF, SDC3, CLIP2, MBP, GAS7, MTSS2, SLC22A17, MTURN, TNRC18, DAB2IP, GAA, GPRC5B, PPFIA4, FAM131B, ARHGEF11, DENND5A, OBSL1,
DNAJB2, MTCL2, MAP3K10, PACSIN1, TTYH2, MAP1A, ARL8A, RERE, PIP5K1C, THRA, ATN1, SEPTIN5, ZC3H7B, GDI1, SELENON, LGI3, SREBF2, SPTBN4, GRIN1, GABBR1, PPP1R12C, ZSWIM8, SKI, CTNND2, TNK2,
FAM168A, WBP2, ARHGEF17, SHC2, NRXN2, IQSEC1, SORT1, ITPKB, MYRF, CNTNAP1, PCDHGC3, QKI, ARHGEF25, HCN2, DAAM2, PLEKHB1, ADORA1, KCNQ2, PHC2, ADGRB2, MMP17, ARHGEF10L, APLP1, ABCA2, KIF1A,
ADAM11, KIF1B, PBX2, PRRC2B, EXTL1, MAPK8IP3, ASPNAT, LRRC4B, TUBB4A, CACNG7, ARHGAP33, NPIPA1, LYNX1, PTMS, DYNLL2, LZTS2, TTYH3, ADGRL1, MLLT1, PLCG1, OLFM2, MAPK8IP1, ZMIZ2, ATP1B2, CLIP3,
NISCH, RIMS3, NRBP2, AGAP2, TSC22D4, FAM163B, MGRN1, ATXN7L3, ARNT2, SNRNP70, KCNJ4, PPFIA3, EPB41L1, SCRIB, CADM4, B3GAT1, TP53INP2, SIN3B, NCOR2, LENG8, KCNJ9, LMTK1, ZCCHC24, KCNH3, ARHGEF40,
COL22A1, CDK18, COL11A2, RALGDS, FAIM2, DNM1, PLXNB1, CADM3, PKD1, ADD1, RAP1GAP, PRKAR1B, MAPK8IP2, FMNL2, SIRPA, SRCIN1, KIF5A, SPTAN1, PNMA8B, GIT1, ACAP3, MINK1, PACS2, FBXL16, SIPA1L2

Gene list: Marshall syndrome
